# chondrocyte hypertrophy

Organism: Danio rerio
Source: ZFIN single-gene phenotypes, by affected structure or process
Aspect: biological process

The growth of a chondrocyte, where growth contributes to the progression of the chondrocyte over time.

Genes whose perturbation gives this phenotype (2):
- ewsr1a (EWS RNA binding protein 1a): (decreased process quality) ewsr1a<zm00260171Tg/zm00260171Tg> ZDB-PUB-150127-10
- xylt1 (xylosyltransferase I): (premature) xylt1<b1128/b1128> (AB) ZDB-PUB-110914-16

Identifier: GO:0003415
Parent terms: is a developmental cell growth; part of chondrocyte development
